Organism: Homo sapiens
Source: Enrichr library Rare Diseases AutoRIF ARCHS4 Predictions
Set type: genes associated with a disease
Resource: https://amp.pharm.mssm.edu/geneshot/

Genes (200):
ACOD1, ACP5, ADA2, ADORA2A, ADPRH, AMPD3, APOL3, ARHGAP31, ARID5A, BATF, BCL3, C1QA, C1QC, C3AR1, CAPG, CCL3, CCL3L1, CCL3L3, CCR1, CCR5, CCR7, CCRL2, CD14, CD163, CD274,
CD3E, CD4, CD40, CD48, CD53, CD68, CD80, CD83, CD84, CD86, CMKLR1, CMPK2, CSF1R, CTSB, CTSZ, CXCL11, CYBA, CYTH1, CYTH4, DHX58, DRAM1, DUSP2, DUSP5, EHD1, ELF4,
EMILIN2, EMP3, EPSTI1, FCER1G, FCGRT, FERMT3, FMNL3, FOLR2, FPR3, FTL, GBP1, GBP2, GBP4, GPR132, GPR84, GRAMD1A, GRN, HAPLN3, HCK, HCLS1, HELZ2, HLA-A, ICAM1, IER3, IFI30,
IFI35, IFIH1, IFIT2, IFIT3, IGFLR1, IL10, IL10RA, IL15RA, IL1B, IL1RN, IL27, IL2RA, IL2RG, IRAK2, IRF1, IRF5, IRF7, ISG15, ISG20, LACTB, LAP3, LAPTM5, LCP1, LCP2, LGALS9,
LGMN, LILRA3, LILRB1, LILRB2, LILRB4, LILRB5, LITAF, LPXN, LSP1, MAN2B1, MAPKAPK2, MGAT1, MMP19, MMP9, MOB3C, MSC, MX2, MYO1G, MYO9B, NCKAP1L, NEURL3, NFKB1, NFKB2, NFKBIE, NINJ1,
NIPAL4, NLRC5, NPL, OAS1, OAS2, OASL, OGFR, OSCAR, PARP10, PARP12, PFKFB3, PIK3AP1, PIK3R5, PILRA, PIM3, PLAUR, PLEKHO1, PLEKHO2, PML, PPM1M, PPP1R18, PSAP, PTPN1, RAB7B, RAPGEF1,
RASSF5, RELB, RHOG, RNF19B, RSAD2, RUNX3, SAMSN1, SBNO2, SIGLEC1, SIGLEC9, SLAMF1, SLAMF7, SLC15A3, SLC2A6, SLC43A2, SLC43A3, SOCS1, SOCS3, SOD2, SPHK1, SQOR, SRC, STAB1, STAT1, STAT5A,
STX11, TAP1, TCIRG1, TGFB1, TICAM1, TLR2, TNF, TNFAIP2, TNFAIP8, TNFRSF14, TNFRSF1B, TNIP1, TNIP3, TOM1, TRAC, TRAF1, TRIM21, TRIM25, TYMP, TYROBP, UNC93B1, VAV1, VSIG4, ZC3H12A, ZNFX1

Set: Subcutaneous panniculitis-like T-cell lymphoma
